oxidative phosphorylation uncoupler activity
Homo sapiens, miEAA, miRPathDB GO Molecular function mature

microRNAs (1):
hsa-miR-539-5p
